Mitochondrial complex v - testis-specific variant (MCV-T)
Drosophila melanogaster, FlyBase gene groups

Identifier: FBgg0001845
Parent terms: subgroup of Mitochondrial oxphos complex variants (OXPHOS-V)

Members (17):
ATPsynbetaL, ATPsynC, ATPsynCF6L, ATPsyndelta, ATPsynE, ATPsynepsilonL, ATPsynF, ATPsyngamma, ATPsynGL, ATPsynO, blw, CG15458, CG15459, CG17300, knon, mt:ATPase6, mt:ATPase8
